Organism: Homo sapiens
Source: DoRothEA, low-confidence levels D and E
Confidence scale: A (highest, curated) to E (lowest, predicted from motifs or co-expression)

Confidence D, positive mode of regulation (410):
AA06, ABCA9, ABHD2, AC005307.4, AC005394.1, AC005730.2, AC006262.6, AC006499.7, AC007246.3, AC008155.2, AC008697.1, AC008746.9, AC011999.1, AC012306.2, AC012314.19, AC016696.1, AC016903.1, AC017083.2, AC079305.5, AC079807.4, AC092171.4, AC093166.1, AC106901.1, ADGRB3, ADGRG5,
AGO1, AHCTF1, AK4P3, AKTIP, ALAS1, ALDH1A1, ALDH1A2, ALOX5, AMMECR1, AMN1, ANKRD35, ANXA2, AP4S1, AQP1, ARG2, ARID4A, ARL1, ARPC3P5, ASTN2, ATP6AP2, ATP8A2P3, AXDND1, BCAT2, BCYRN1, BIRC2,
BRD3, BRWD1P3, BTG2, BTRC, C10orf53, C17orf58, C1orf116, C3orf86P, CANT1, CAP1P2, CAPN2, CAPZB, CASK, CASZ1, CATSPER3, CBR3, CCDC12, CCDC174, CCPG1, CCR7, CD47, CDC42BPA, CDH1, CDK19, CDK5RAP2,
CELF4, CENPF, CFAP107, CFAP418, CHD4, CHST11, CLDN24, CLLU1, CLSTN1, COPZ1, COX10, COX6CP5, CPEB4, CRADD, CRHR2, CRISPLD2, CTBP1, CTBS, CTD, CXCL2, CYB5R4, CYP4A22, CYTL1, DAPK2, DAZAP1,
DCLRE1B, DCP1A, DDR1, DFFA, DISC1, DISP3, DLGAP3, DLGAP4, DNAJB12, DRC1, DSTYK, DUSP10, DUSP4, EI24P3, EIF1P3, EIF4H, ELP3, ENC1, EPHA10, EPS15, ERMN, EYA3, EZH1, FAM117A, FAM13A,
FAM24A, FAM53B, FAM78B, FBXO42, FEM1A, FGGY, FKBP8, FLJ21408, FRS2, FZD5, GAPVD1, GCLC, GCNT1, GET1, GFPT2, GLRX5, GMCL2, GNG12, GNG4, GPR176, GPRC5C, GRHL1, GSE1, GUCA1B, H4C8,
HIVEP3, HMGCL, HMGN4, HNRNPCP4, HOXB3, HS3ST3A1, HSBP1P2, HSPE1P20, HTR5A, IER5, IGFL4, IGLVI, INPP4A, INSIG1, INSM2, IQCB2P, IQGAP2, IRAK1, ISCA2P1, ITPR2, KB, KCNG1, KCNK1, KDM7A, KIF13B,
KMT2B, KRT18P3, KRT8P11, KRTAP5, KSR1, LAPTM5, LBH, LIMK1, LIN28A, LINC, LINC00958, LINC00996, LINC01134, LINC01169, LINC01258, LINC01278, LINC01498, LINC01694, LINC01732, LINC01768, LINC02022, LINC02145, LINC02747, LINC02902, LL0XNC01,
LSM1, LYN, LYPD6B, LYRM1, MACC1, MACF1, MAFTRR, MAP3K7CL, MAP3K8, MAPK8, MAPKAPK2, MAPRE3, MARF1, MARK3, MAST1, MED10, MED13L, METAZOA_SRP.53, MFAP3L, MGA, MIF4GD, MIR1303, MIR4729, MIR4766, MIR4779,
MIR603, MIR648, MITF, MMS19, MMS22L, MORC3, MRPS25, MRPS6P2, MRTFB, MTCO1P47, MTHFR, MYCL, MYH14, MYO16, NAV2, NDUFAB1, NDUFB2, NFASC, NFE2, NFKB1, NIBAN2, NLK, NPAS4, NSMAF, NYNRIN,
OPA1, OPLAH, OR8F1P, OSBPL6, OTUD7B, P4HB, PADI6, PANK4, PCYT1A, PDCD2, PEX14, PKM, PLAAT4, PLB1, PLEKHF1, PLEKHF2, PLOD1, PMM1, POLK, PON2, PPA2, PPBPP2, PPCDC, PPDPFL, PPIAP16,
PPM1D, PPP1R16B, PPP2R2D, PPP4R1L, PRAG1, PREX1, PRIMPOL, PRPF31, PRPF8, PTH2R, PTP4A3, PYCR2, QRICH1, RABGAP1L, RAD21, RCC1, RELL1, RGS20, RHBDD2, RHO, RHOBTB3, RIC1, RN7SKP174, RN7SKP210, RN7SKP44,
RN7SL124P, RN7SL128P, RN7SL204P, RN7SL824P, RN7SL88P, RNA5SP244, RNA5SP60, RNF10, RNF125, RNU4, RNU5B-1, RNU6-1, RNU6ATAC4P, RP1, RPGR, RPL10P17, RPL10P2, RPL19P14, RPL7AP2, RPS4XP19, RPSAP71, RUNX1, SACK1A, SAFB2, SAXO6,
SCAND3, SCN10A, SCRT1, SENP5, SERINC5, SERPINB9, SETBP1, SGO1, SH3GL1, SIPA1L3, SKAP1, SKIL, SLC16A1, SLC17A2, SLC25A3P1, SLC6A5, SLMAP, SMAP2, SMARCA4, SMC6, SND1, SNORA74.6, SNX12, SPAG9, SPC25,
SPIDR, SPRED2, SREBF2-AS1, SRPK2, SST, ST3GAL1, ST3GAL2, ST3GAL5, ST7, ST8SIA6, STAG2, STAP2, STXBP5, SUMO2, SUMO3, SVIL, SYNJ2, SYT2, SYT7, TAMALIN, TBX6, TCEA2, THOC5, TJP2, TKT,
TMEM164, TMEM219, TMEM41B, TNRC6B, TOM1L1, TPCN1, TRIB3, TSPAN18, TUBBP9, TYW2, UAP1L1, UBE2E3, UBE2V1P4, UBE3C, UCA1-AS1, USF2, USP12, USP44, USP48, VAPA, VRK3, Y_RNA.262, Y_RNA.264, Y_RNA.364, Y_RNA.370,
Y_RNA.85, ZBTB14, ZC3H18, ZNF215, ZNF341, ZNF362, ZNF572, ZRANB2, ZSCAN31, ZZEF1

Transcription factor: ZNF766 (zinc finger protein 766)
